PAR polarity complex (GO:0120157)
Homo sapiens, miEAA, GO Annotations indirect mature

microRNAs (192):
hsa-miR-1179, hsa-miR-3664-5p, hsa-miR-500a-5p, hsa-miR-6888-3p, hsa-miR-4503, hsa-miR-302c-3p, hsa-miR-223-5p, hsa-miR-1261, hsa-miR-664b-3p, hsa-miR-4738-3p, hsa-miR-660-3p, hsa-miR-374a-5p, hsa-miR-4524b-5p, hsa-miR-4731-5p, hsa-miR-670-3p, hsa-miR-520g-3p, hsa-miR-1262, hsa-miR-376b-3p, hsa-miR-200c-3p, hsa-miR-526b-3p, hsa-miR-1976, hsa-miR-5089-5p, hsa-miR-7850-5p, hsa-miR-6510-3p, hsa-miR-6726-5p,
hsa-miR-20b-5p, hsa-miR-4791, hsa-miR-520a-3p, hsa-miR-218-5p, hsa-miR-129-5p, hsa-miR-661, hsa-miR-6792-5p, hsa-miR-150-5p, hsa-miR-4482-3p, hsa-miR-106b-5p, hsa-miR-6778-3p, hsa-miR-7153-5p, hsa-miR-760, hsa-miR-5591-5p, hsa-miR-520b-3p, hsa-miR-3194-3p, hsa-miR-224-3p, hsa-miR-4282, hsa-miR-599, hsa-miR-516b-3p, hsa-miR-203a-3p, hsa-miR-1247-3p, hsa-miR-4505, hsa-miR-512-3p, hsa-miR-3945,
hsa-miR-302e, hsa-miR-302a-3p, hsa-miR-4522, hsa-miR-93-5p, hsa-miR-3116, hsa-miR-5004-3p, hsa-miR-6814-5p, hsa-miR-5589-5p, hsa-miR-569, hsa-miR-5692a, hsa-miR-6742-3p, hsa-miR-616-5p, hsa-miR-4253, hsa-miR-5003-3p, hsa-miR-6852-5p, hsa-miR-5001-3p, hsa-miR-4524a-3p, hsa-miR-4740-3p, hsa-miR-92b-3p, hsa-miR-4325, hsa-miR-4300, hsa-miR-7151-3p, hsa-miR-146b-5p, hsa-miR-4692, hsa-miR-4478,
hsa-miR-4269, hsa-miR-5186, hsa-miR-7159-3p, hsa-miR-32-5p, hsa-miR-6727-3p, hsa-miR-302d-3p, hsa-miR-595, hsa-miR-888-3p, hsa-miR-520c-3p, hsa-miR-7162-5p, hsa-miR-6822-3p, hsa-miR-4722-5p, hsa-miR-369-3p, hsa-miR-376a-3p, hsa-miR-920, hsa-miR-2861, hsa-miR-629-5p, hsa-miR-6504-3p, hsa-miR-205-5p, hsa-miR-373-5p, hsa-miR-18b-5p, hsa-miR-146a-5p, hsa-miR-3160-3p, hsa-miR-5787, hsa-miR-219b-3p,
hsa-miR-155-5p, hsa-miR-3187-5p, hsa-miR-374b-5p, hsa-miR-1285-3p, hsa-miR-4446-5p, hsa-miR-363-3p, hsa-miR-2053, hsa-miR-500a-3p, hsa-miR-4514, hsa-miR-550b-3p, hsa-miR-619-5p, hsa-miR-6715b-5p, hsa-miR-302b-3p, hsa-miR-92a-3p, hsa-miR-335-5p, hsa-miR-6860, hsa-miR-520d-3p, hsa-miR-17-5p, hsa-miR-766-3p, hsa-miR-589-5p, hsa-miR-6776-5p, hsa-miR-367-3p, hsa-miR-6787-3p, hsa-miR-93-3p, hsa-miR-4524a-5p,
hsa-miR-186-3p, hsa-miR-4279, hsa-miR-20a-5p, hsa-miR-6796-3p, hsa-miR-4722-3p, hsa-miR-542-3p, hsa-miR-4701-3p, hsa-miR-5093, hsa-miR-516a-3p, hsa-miR-373-3p, hsa-miR-6736-5p, hsa-miR-519d-3p, hsa-miR-371b-5p, hsa-miR-520h, hsa-miR-25-3p, hsa-miR-6839-3p, hsa-miR-372-3p, hsa-miR-4735-3p, hsa-miR-5189-5p, hsa-miR-483-3p, hsa-miR-3163, hsa-miR-3120-5p, hsa-miR-6783-3p, hsa-miR-6506-5p, hsa-miR-200b-3p,
hsa-miR-4438, hsa-miR-6719-3p, hsa-miR-1343-3p, hsa-miR-374b-3p, hsa-miR-6747-3p, hsa-miR-8057, hsa-miR-302f, hsa-miR-4742-5p, hsa-miR-4768-3p, hsa-miR-6791-3p, hsa-miR-3929, hsa-miR-3613-3p, hsa-miR-7158-5p, hsa-miR-612, hsa-miR-520e-3p, hsa-miR-505-5p, hsa-miR-429, hsa-miR-6836-3p, hsa-miR-9-3p, hsa-miR-4694-3p, hsa-miR-522-3p, hsa-miR-3201, hsa-miR-3157-5p, hsa-miR-5692b, hsa-miR-181d-5p,
hsa-miR-579-3p, hsa-miR-6862-5p, hsa-miR-8068, hsa-miR-106a-5p, hsa-miR-6809-5p, hsa-miR-4668-5p, hsa-miR-25-5p, hsa-miR-1-3p, hsa-miR-18a-5p, hsa-miR-939-3p, hsa-miR-125a-5p, hsa-miR-580-3p, hsa-miR-4289, hsa-miR-875-3p, hsa-miR-6830-5p, hsa-miR-5692c, hsa-miR-6829-3p
